Organism: Caenorhabditis elegans
Source: WormBase anatomy annotations

Genes expressed here (15):
- clec-4 (C-type LECtin): WBPaper00061236
- clec-42 (Deleted in malignant brain tumors 1 protein-like): WBPaper00061236
- clec-43 (CUB domain-containing protein): WBPaper00061236
- cpr-1 (Gut-specific cysteine proteinase): WBPaper00003232
- elt-2 (Transcription factor elt-2): WBPaper00003129
- F53H8.3 (Major facilitator superfamily (MFS) profile domain-containing protein): WBPaper00005281
- gly-14 (Alpha-1,3-mannosyl-glycoprotein 2-beta-N-acetylglucosaminyltransferase): WBPaper00003352
- hcp-3 (Histone H3-like centromeric protein hcp-3): uncertain, WBPaper00005281
- K04F10.2 (Protein KATNIP homolog): WBPaper00049039
- mir-240 (ncRNA): WBPaper00041724
- mir-786 (ncRNA): WBPaper00041724
- nhr-178 (Nuclear Hormone Receptor family): WBPaper00036254
- nhr-79 (Nuclear hormone receptor family member nhr-79;Nuclear receptor domain-containing protein): WBPaper00005281
- rpl-5 (Large ribosomal subunit protein uL18): WBPaper00005281
- srh-2 (G protein-coupled receptor;Serpentine Receptor, class H): WBPaper00002197

Structure: int1VR
Intestinal cell
Identifier: WBbt:0004355
Parent terms: is a intestinal cell
